Organism: Caenorhabditis elegans
Source: WormBase phenotype annotations

Genes whose perturbation gives this phenotype (23):
- mig-14 (Protein wntless homolog): (allele) WBPaper00002582
- pop-1 (Protein pop-1): (RNAi) WBPaper00040190
- sop-3 (Mediator complex subunit 1;Mediator of RNA polymerase II transcription subunit 1.1): (allele) WBPaper00004616
- gcn-1 (TOG domain-containing protein): (allele) WBPaper00031700
- col-34 (Cuticle collagen 34): (allele) WBPaper00001328
- mir-64 (ncRNA): (allele) WBPaper00031700
- dpy-11 (Thioredoxin-related transmembrane protein 1): (allele) WBPaper00001328; (RNAi) WBPaper00005177
- let-19 (Mediator of RNA polymerase II transcription subunit 13): (RNAi) WBPaper00024228
- egl-5 (Homeobox protein egl-5): (allele) WBPaper00004616; (allele) WBPaper00024644
- cuti-1 (Protein cuti-1): (RNAi) WBPaper00033062
- bar-1 (Beta-catenin/armadillo-related protein 1): (allele) WBPaper00004616
- pek-1 (Eukaryotic translation initiation factor 2-alpha kinase pek-1): (allele) WBPaper00031700
- dpy-18 (Prolyl 4-hydroxylase subunit alpha-1): (allele) WBPaper00001328
- dpy-22 (Mediator of RNA polymerase II transcription subunit 12): (allele) WBPaper00004853; (RNAi) WBPaper00024228
- mir-229 (ncRNA): (allele) WBPaper00031700
- mir-66 (ncRNA): (allele) WBPaper00031700
- mab-24: (allele) WB:WBVar00144609
- mig-1 (Frizzled-4): (allele) WBPaper00002582
- ram-2 (Nematode cuticle collagen N-terminal domain-containing protein): (allele) WBPaper00001328
- pal-2: (allele) WB:WBVar00144680
- madd-2 (E3 ubiquitin-protein ligase TRIM9): (allele) WBPaper00038152
- mir-65 (ncRNA): (allele) WBPaper00031700
- mab-21 (Protein male abnormal 21): (allele) WBPaper00002026

Further genes annotated to more specific terms (63):
unc-37, sys-1, C04A2.16, aspm-1, hda-2, T23G4.128, ubc-9, F56A11.14, cogc-1, egl-27, sma-3, pry-1, ztf-31, lin-32, lin-53, ykt-6, cye-1, sma-9, sin-3, gon-16, rax-6, mig-15, rnt-1, rba-1, F29B9.5,
tbx-2, sma-6, mab-25, zyg-11, rax-5, gon-15, lin-9, mab-20, mab-23, sma-4, mab-17, sma-2, vab-3, mdt-6, gos-28, ptp-3, nhr-25, qid-6, mab-5, lsy-22, C05D2.11, tbc-6, trd-1, oac-48, zip-10,
pal-1, hda-1, lit-1, daf-4, uba-2, ceh-48, unc-62, efn-4, egl-20, mab-31, tlp-1, sor-1, nob-1

Phenotype: male tail sensory ray development variant
Any variation in the progression of the finger-like sensory sensilla that project from the tail and embed in the male fan from its formation to the mature structure when compared to control animals.
Identifier: WBPhenotype:0000199
Parent terms: is a sexually dimorphic development variant; is a male nervous system development variant
Child terms with annotated genes: rays fused (34); ray ectopic (11); male tail sensory ray differentiation variant (8); rays missing (41); extra rays (2)
